Organism: Homo sapiens
Source: miEAA, miRWalk GO mature

microRNAs (8):
- hsa-let-7b-5p
- hsa-miR-10a-5p
- hsa-miR-193b-3p
- hsa-miR-222-3p
- hsa-miR-30a-5p
- hsa-miR-335-5p
- hsa-miR-34a-5p
- hsa-miR-484

microRNA set: GO0071028 nuclear mrna surveillance
